negative regulation of G1/S transition of mitotic cell cycle
Caenorhabditis elegans, Gene Ontology annotations

Any signaling pathway that decreases or inhibits the activity of a cell cycle cyclin-dependent protein kinase to modulate the switch from G1 phase to S phase of the mitotic cell cycle.

Identifier: GO:2000134
Parent terms: is a negative regulation of mitotic cell cycle phase transition; is a negative regulation of cell cycle G1/S phase transition; is a regulation of G1/S transition of mitotic cell cycle
Regulates: negatively regulates G1/S transition of mitotic cell cycle
Aspect: biological process
Evidence codes: IBA biological aspect of ancestor; IGI genetic interaction; IMP mutant phenotype

Genes annotated directly (4):
- cki-1 (Cyclin-dependent kinase inhibitor 1): involved in, IMP PMID:11684669; IMP PMID:17476329; IBA
- dpl-1 (Transcription factor dpl-1): involved in, IGI with gsk-3 PMID:29695611
- lin-35 (Retinoblastoma-like protein homolog lin-35): involved in, IBA
- nhr-67 (Nuclear hormone receptor family member nhr-67): involved in, IMP (occurs in anchor cell; happens during mitotic G1 phase) PMID:26506306
